# vagal ganglion 2

Organism: Danio rerio
Source: Alliance of Genome Resources curated wild-type expression
Aspect: zebrafish anatomy

Genes expressed here (14):
- cdh4 (cadherin 4, type 1, R-cadherin (retinal)): (Hatching:Long-pec, immunohistochemistry) PMID:17279575
- cdh6 (cadherin 6): (Hatching:Long-pec, RNA in situ) PMID:17279575
- elavl3 (ELAV like RNA binding protein 3): (Hatching:Long-pec, immunohistochemistry) PMID:17279575; (Pharyngula:Prim-15, immunohistochemistry) PMID:17279575
- entpd3 (ectonucleoside triphosphate diphosphohydrolase 3): (Hatching:Pec-fin, RNA in situ) PMID:17868657
- foxi1 (forkhead box i1): (Segmentation:20-25 somites, RNA in situ) PMID:17215310
- gfra1a (gdnf family receptor alpha 1a): (Hatching:Long-pec, RNA in situ) PMID:14660438
- gfra2a (GDNF family receptor alpha 2a): (Hatching:Long-pec, RNA in situ) PMID:14660438
- neurod1 (neuronal differentiation 1): (Larval:Protruding-mouth, RNA in situ) PMID:16077092; (Hatching:Long-pec, RNA in situ) PMID:16077092; 3 more
- neurog1 (neurogenin 1): (Pharyngula:Prim-25, RNA in situ) PMID:16077091
- p2rx2 (purinergic receptor P2X, ligand-gated ion channel, 2): (Hatching:Pec-fin, RNA in situ) PMID:17868657
- pax2a (paired box 2a): (Pharyngula:Prim-25, RNA in situ) PMID:17215310; (Pharyngula:Prim-15, RNA in situ) PMID:17215310; 3 more
- phox2a (paired like homeobox 2A): (Pharyngula:Prim-25, RNA in situ) PMID:16077091; (Pharyngula:Prim-25, RNA in situ) PMID:24677486; 3 more
- phox2bb (paired like homeobox 2Bb): (Hatching:Long-pec, RNA in situ) PMID:16077092; (Hatching:Long-pec, RNA in situ) PMID:16396911; 4 more
- trpa1b (transient receptor potential cation channel, subfamily A, member 1b): (Larval:Day 5, RNA in situ) PMID:18829968

Identifier: ZFA:0001303
Synonyms: gX2; nodose ganglion 2
Parent terms: is a vagal ganglion
